Organism: Mus musculus (genes given as human orthologs)
Source: Harmonizome dataset MPO Gene-Phenotype Associations
Set type: phenotype
Association: gene-phenotype associations from phenotyping studies of knockout mice
Measurement: association by various assays depending on phenotype

Genes (54):
ACE, SLC14A1, BSND, AQP3, CLN3, LIN7C, ATP6V1B1, CLCNKB, AKR1B1, CLDN2, UOX, AQP2, FERMT1, SLC26A7, PPP3CA, SLC5A2, MAS1, UMOD, TGFB1, AQP1, SLC4A4, IFT88, SCTR, KCNJ1, SCARB2,
AVP, MMP17, AVPR2, GNAS, AGTR1, CD63, PTGER1, TFAP2B, SLC4A1, ADCY6, REN, VAMP8, AQP4, PLA2G4A, PTGER3, WWTR1, SLC2A9, MPV17, NPR3, SIRT1, SLC4A11, SLC12A1, SLC14A2, NEDD4L, AGT,
CLTRN, APLNR, CYP11B1, AQP11

Gene list: abnormal urine osmolality
changes in the amount of ions in the urine compared to the normal state (Mammalian Phenotype Ontology, MP_0002987)
Link: http://www.informatics.jax.org/searches/Phat.cgi?id=MP:0002987
